Organism: Homo sapiens
Source: Enrichr library DisGeNET
Set type: genes associated with a disease
Resource: https://www.disgenet.org

Genes (15):
- A2ML1 (alpha-2-macroglobulin like 1)
- BRAF (B-Raf proto-oncogene, serine/threonine kinase)
- GLB1 (galactosidase beta 1)
- HBB (hemoglobin subunit beta)
- KAT6B (lysine acetyltransferase 6B)
- KRAS (KRas proto-oncogene, GTPase)
- LZTR1 (leucine zipper like post translational regulator 1)
- NRAS (NRAS proto-oncogene, GTPase)
- PTPN11 (protein tyrosine phosphatase non-receptor type 11)
- RAF1 (Raf-1 proto-oncogene, serine/threonine kinase)
- RASA2 (RAS p21 protein activator 2)
- RIT1 (Ras like without CAAX 1)
- RRAS (RAS related)
- SOS1 (SOS Ras/Rac guanine nucleotide exchange factor 1)
- SOS2 (SOS Ras/Rho guanine nucleotide exchange factor 2)

Gene list: Abnormality of the spleen
